Organism: Mus musculus
Source: Rat Genome Database disease ontology annotations
Evidence codes: IAGP association of genotype and phenotype; ISO sequence orthology

Genes annotated directly (5):
- Ctr9 (CTR9 homolog, Paf1/RNA polymerase II complex component): ISO from ClinVar PMID:17576681
- Dis3 (DIS3 homolog, exosome endoribonuclease and 3'-5' exoribonuclease): ISO from ClinVar PMID:25741868
- Dis3l2 (DIS3 like 3'-5' exoribonuclease 2): IAGP from MouseDO; ISO from OMIM; ISO from ClinVar PMID:16199547; 1 more
- Nynrin (NYN domain and retroviral integrase containing): ISO from ClinVar PMID:28492532
- Trim28 (tripartite motif-containing 28): ISO from ClinVar PMID:28492532

Disease: Perlman syndrome
A syndrome characterized by polyhydramnios with neonatal macrosomia, nephromegaly, distinctive facial appearance, renal dysplasia, nephroblastomatosis, and predisposition to Wilms tumor. It shows similarities to Beckwith-Wiedemann syndrome.
Identifier: DOID:0060476
Synonyms: DIS3L2-RELATED CONDITION; nephroblastomatosis, fetal ascites, macrosomia and Wilms tumor; nephroblastomatosis - fetal ascites - macrosomia - Wilms tumor; PRLMNS; renal hamartomas, nephroblastomatosis, and fetal gigantism
Parent terms: is a nephroblastoma; is a syndrome; is a Fetal Macrosomia
